# TG(18:2(9Z,12Z)/22:1(13Z)/22:6(4Z,7Z,10Z,13Z,16Z,19Z))

Organism: Homo sapiens
Source: Harmonizome dataset HMDB Metabolites of Enzymes
Set type: metabolite
Association: protein-metabolite associations by manual literature curation
Measurement: association by literature curation

Genes (34):
- APOA1 (apolipoprotein A1)
- APOA4 (apolipoprotein A4)
- APOA5 (apolipoprotein A5)
- APOB (apolipoprotein B)
- APOC3 (apolipoprotein C3)
- APOE (apolipoprotein E)
- CD36 (CD36 molecule (CD36 blood group))
- CEL (carboxyl ester lipase)
- CES1 (carboxylesterase 1)
- CETP (cholesteryl ester transfer protein)
- CPT1A (carnitine palmitoyltransferase 1A)
- CPT1B (carnitine palmitoyltransferase 1B)
- CPT2 (carnitine palmitoyltransferase 2)
- DGAT1 (diacylglycerol O-acyltransferase 1)
- DGAT2 (diacylglycerol O-acyltransferase 2)
- LIPA (lipase A, lysosomal acid type)
- LIPC (lipase C, hepatic type)
- LIPE (lipase E, hormone sensitive type)
- LIPF (lipase F, gastric type)
- LIPG (lipase G, endothelial type)
- LPL (lipoprotein lipase)
- MGLL (monoglyceride lipase)
- MOGAT1 (monoacylglycerol O-acyltransferase 1)
- MOGAT2 (monoacylglycerol O-acyltransferase 2)
- MOGAT3 (monoacylglycerol O-acyltransferase 3)
- MTTP (microsomal triglyceride transfer protein)
- P4HB (prolyl 4-hydroxylase subunit beta)
- PLB1 (phospholipase B1)
- PNLIP (pancreatic lipase)
- PNLIPRP1 (pancreatic lipase related protein 1)
- PNLIPRP2 (pancreatic lipase related protein 2 (gene/pseudogene))
- PNPLA3 (patatin like domain 3, 1-acylglycerol-3-phosphate O-acyltransferase)
- PNPLA4 (patatin like domain 4, phospholipase and triacylglycerol lipase)
- SLC27A1 (solute carrier family 27 member 1)

Link: http://www.hmdb.ca/metabolites/HMDB52604
